dilated cardiomyopathy 1DD
Xenopus laevis, Alliance of Genome Resources disease annotations

A dilated cardiomyopathy that has material basis in mutation in the RBM20 gene on chromosome 10q25.

Identifier: DOID:0110447
Synonyms: CMD1DD; RBM20-related condition; RBM20-related disorders
Parent terms: is a autosomal dominant disease; is a dilated cardiomyopathy
Evidence codes: IEA electronic annotation

Associated genes (2):
- rbm20.L (RNA binding motif protein 20 L homeolog): implicated via orthology, IEA based on RBM20 (Hsa)
- rbm20.S (RNA binding motif protein 20 S homeolog): implicated via orthology, IEA based on RBM20 (Hsa)
